orexigenic neuropeptide QRFP receptor binding
Danio rerio, Gene Ontology annotations

Binding to an orexigenic neuropeptide QRFP receptor.

Identifier: GO:0031854
Parent terms: is a neuropeptide receptor binding
Aspect: molecular function
Evidence codes: IEA electronic annotation

Genes annotated directly (1):
- qrfp (pyroglutamylated RFamide peptide): enables, IEA
